# Endocrine cell, Stomach, Gastric cancer

Organism: Homo sapiens
Source: CellMarker 2.0
Tissue: Stomach
Condition: Gastric cancer

Marker genes (2):
- CHGA (chromogranin A): experiment (PMID 32685004)
- GHRL (ghrelin and obestatin prepropeptide): experiment (PMID 32685004)

Cell Ontology: CL:0000163
Papers: Nuclear MYH9-induced CTNNB1 transcription, targeted by staurosporin, promotes gastric cancer cell anoikis resistance and metastasis. Theranostics 2020 (PMID 32685004)
